Phenotype: impaired behavioral response to cocaine
Species: Mus musculus
Database: Mouse Genome Informatics, Mammalian Phenotype annotations of single-gene genotypes
Description: decreased sensitivity to cocaine resulting in a behavioral response, such as induced hyperactivity or stereotypic behavior, or increased dosage threshold for the appearance of the behavioral response
Identifier: MP:0009758
Synonyms: impaired behavioural response to cocaine
Parent terms: is a impaired behavioral response to addictive substance; is a abnormal behavioral response to cocaine

Genes whose perturbation gives this phenotype (17):
- Aqp4 (aquaporin 4): Aqp4<tm1Gghu>/Aqp4<tm1Gghu> PMID:16797122
- Cckbr (cholecystokinin B receptor): Cckbr<tm1Tom>/Cckbr<tm1Tom> PMID:11403953
- Cd81 (CD81 antigen): Cd81<tm1Geha>/Cd81<tm1Geha> PMID:11376857
- Cyfip2 (cytoplasmic FMR1 interacting protein 2): Cyfip2<M1N>/Cyfip2<M1N> PMID:24357318; Cyfip2<M1N>/Cyfip2<+> PMID:24357318
- Dlg4 (discs large MAGUK scaffold protein 4): Dlg4<tm2.1Grnt>/Dlg4<tm2.1Grnt> PMID:14980210
- Drd1 (dopamine receptor D1): Drd1<tm2Rpa>/Drd1<tm2Rpa> PMID:16014726; Drd1<tm1Stl>/Drd1<tm1Stl> PMID:8001143; Drd1<tm1Stl>/Drd1<tm1Stl> PMID:18045908
- Gprasp1 (G protein-coupled receptor associated sorting protein 1): Gprasp1<tm1Ics>/Gprasp1<tm1Ics> PMID:19712096; Gprasp1<tm1.1Jlw>/Gprasp1<tm1.1Jlw> PMID:20543951
- Gprin3 (GPRIN family member 3): Gprin3<em1Sns>/Gprin3<em1Sns> PMID:31363062
- Grm5 (glutamate receptor, metabotropic 5): Grm5<tm1Fcq>/Grm5<tm1Fcq> PMID:11528416
- Ppp1r1b (protein phosphatase 1, regulatory inhibitor subunit 1B): Ppp1r1b<tm1Aaf>/Ppp1r1b<tm1Aaf> PMID:9694658; Ppp1r1b<tm1Pggd>/Ppp1r1b<tm1Pggd> PMID:16525043; Ppp1r1b<tm3Pggd>/Ppp1r1b<tm3Pggd> PMID:16525043; 1 more
- Psmc5 (protease (prosome, macropain) 26S subunit, ATPase 5): Psmc5<tm1.1Itl>/Psmc5<tm1.1Itl> PMID:29217409
- Rps6ka5 (ribosomal protein S6 kinase A5): Rps6ka5<tm1Jsca>/Rps6ka5<tm1Jsca> PMID:16339038
- Serpina6 (serine (or cysteine) peptidase inhibitor, clade A, member 6): Serpina6<tm1.1Mmp>/Serpina6<tm1.1Mmp> PMID:20022933
- Slc18a2 (solute carrier family 18 (vesicular monoamine), member 2): Slc18a2<tm1Mca>/Slc18a2<+> PMID:9427251
- Slc6a2 (solute carrier family 6 (neurotransmitter transporter, noradrenalin), member 2): Slc6a2<tm1.1Hhg>/Slc6a2<tm1.1Hhg>
- tmgc35: tmgc35/tmgc35
- tmgc43: tmgc43/tmgc43
